Organism: Homo sapiens
Source: Harmonizome dataset GeneRIF Biological Term Annotations
Set type: biological term
Association: gene-biological term associations from literature-supported statements describing functions of genes
Measurement: association by literature curation

Genes (638):
A4GALT, ABCA1, ABCA4, ABCB1, ABCB8, ABCC1, ABCC3, ABL1, ACE, ACE2, ACHE, ADCYAP1, ADH1B, ADH7, ADIPOQ, ADIPOR1, ADM, ADORA1, ADORA2A, ADRA1A, AGER, AHR, AHSG, AKT1, ALAD,
ALDH1A1, ALDH2, ALDH3A1, ALDH7A1, AMBP, ANG, ANOS1, ANTXR1, ANTXR2, APAF1, APC, APCS, APOA1, APOA2, APOA5, APOBEC3B, APOBEC3G, APOC3, APOE, APP, ARHGEF2, ARID3A, ASAH1, ASL, ASNS,
ATF3, ATM, ATR, BAAT, BAX, BBC3, BCL2, BCL2A1, BCL2L1, BCR, BDNF, BECN1, BFAR, BIRC3, BIRC7, BLM, BLVRA, BMP7, BMX, BPIFA1, BRAF, BRCA1, BRCA2, C4A, C5AR1,
CACUL1, CALCA, CALR, CAMK2B, CANX, CASP8, CASP9, CASR, CAV1, CBX5, CCL2, CCL3L1, CCL4L2, CCL5, CCN2, CCN4, CCR2, CCR3, CCR5, CD160, CD163, CD1D, CD209, CD24, CD28,
CD33, CD36, CD40LG, CD46, CD47, CD55, CD59, CD86, CDA, CDH2, CDK5RAP3, CDKN1A, CDKN1C, CDKN2B, CERS2, CETP, CFB, CFH, CFHR1, CFHR3, CFLAR, CFTR, CGB5, CGGBP1, CHEK1,
CHIT1, CHRM3, CKM, CLDN5, CLEC11A, CLEC4M, CLN8, CNTF, CPB2, CR1, CR2, CRP, CRYAA, CRYAB, CRYGC, CRYGS, CSF2, CSF3, CTC1, CTCF, CTH, CTLA4, CTNNB1, CTSB, CTSD,
CTTN, CXCL12, CXCL8, CYGB, CYP1B1, CYP21A2, CYP2A6, CYP2E1, DBH, DCLRE1B, DCLRE1C, DDOST, DDX39A, DEFA6, DEFB4A, DIO2, DMBT1, DNM1L, DPP4, DRD2, DTNBP1, DUSP13B, EDN1, EGF, EGFR,
EGR1, EIF2A, EIF2AK3, EIF3A, ELANE, ENPP2, ENTPD1, EOLA1, EPO, EPOR, ERAP1, ERCC4, ERCC6, ERCC8, ERN1, F10, F11, F13A1, F2R, F2RL1, F5, F7, FADD, FAIM, FAS,
FCGR2A, FCGR2B, FCGR3B, FCN2, FGB, FGF23, FGF7, FIS1, FOXO1, FOXO3, FOXO4, FOXP3, FTMT, FUT2, G6PD, GAPDH, GAS6, GCG, GCH1, GCLC, GDNF, GFER, GH1, GHRL, GJA1,
GJB2, GLO1, GLRX, GLRX2, GP2, GPC3, GPER1, GPX4, GRIK4, GSK3B, GSTA1, GSTM1, GSTM3, GSTO1, GSTP1, GSTT1, GYPC, HAVCR1, HBB, HBE1, HBEGF, HDLC3, HFE, HGF, HIF1A,
HIF3A, HLA-A, HLA-B, HLA-C, HLA-DPA1, HLA-DPB1, HLA-DQA1, HLA-DQB1, HLA-DRB1, HLA-DRB3, HLA-E, HLA-G, HMGB1, HMOX1, HNF1B, HNRNPD, HNRNPU, HP, HRAS, HSD11B1, HSD11B2, HSD17B2, HSF1, HSPA12B, HSPA1A,
HSPA1B, HSPA4, HSPA5, HSPA9, HSPB1, HSPB2, HSPB8, HSPE1, HTT, ICAM1, ID1, IDH1, IDO1, IER3, IFIH1, IFNA1, IFNB1, IFNG, IFNL1, IGBP1, IGF1, IGF1R, IGF2, IGFBP3, IKBKG,
IKZF1, IL10, IL11, IL12A, IL12B, IL12RB1, IL13, IL15, IL17A, IL17F, IL18, IL1B, IL1RN, IL22, IL23R, IL27, IL3, IL4, IL4R, IL6, IL6ST, INCENP, INSR, IRF4, IRF5,
IRF9, IRGM, IRS3P, ITGAV, ITGB5, ITPA, JAK2, JUN, KCNH2, KEAP1, KIF2C, KIF6, KIR2DL1, KIR2DL2, KIR2DL3, KIR2DS1, KIR2DS2, KIR2DS3, KIR2DS4, KLF2, KLF4, KLF7, KLK1, KSR1, LACRT,
LAMP1, LARP4, LARP6, LARP7, LCAT, LCN2, LIPG, LMAN1, LPL, LRRK2, LTA, LTA4H, LTBP1, LUCAT1, MAP2K1, MAP2K2, MAPK1, MAPK3, MAPK8, MAPRE2, MBL2, MC1R, MCL1, MCTS1, MDM2,
MICA, MIR196A2, MIR221, MIR222, MIR23A, MMP1, MMP12, MMP13, MMP2, MMP28, MMP3, MMP8, MMP9, MRE11, MSRA, MSRB3, MT1F, MT2A, MT3, MTDH, MTHFR, MTOR, MTRR, MUC1, MUC4,
MYC, MYD88, MYPN, NAMPT, NBN, NEDD4L, NEIL1, NEWENTRY, NFATC4, NFE2L2, NFKB1, NGB, NHEJ1, NISCH, NLRP3, NMNAT1, NOD1, NOD2, NOL3, NOS2, NOS3, NOTCH1, NPPB, NQO1, NR1D1,
NR1I3, NR3C1, NRG1, NUCB2, NUCLEOLIN, NXNL1, OGG1, OLFM4, OPTN, ORM1, PARK7, PARP1, PARVB, PCM1, PCSK6, PDGFB, PDIA2, PDIA3, PDYN, PECAM1, PHB1, PI3, PIK3CG, PIM1, PINK1,
PKD2, PKIB, PKLR, PLA2G2A, PLAT, PLAU, PLCG1, PLSCR1, PON1, PON2, POSTN, POT1, PPARA, PPARG, PPIA, PPP1R16B, PPP2CA, PRDX1, PRDX3, PRDX4, PRDX5, PRF1, PRKAA1, PRKCA, PRKCB,
PRKCD, PRKCE, PRKCZ, PRKDC, PRKG1, PRKN, PRNP, PROC, PROCR, PRODH, PROS1, PRSS2, PSMB5, PSMD6, PTEN, PTGS2, PTK2, PTK2B, PTPN22, PTX3, PYCR1, RAB3B, RAC1, RACK1, RAD23B,
RAMP2, RAP1A, REL, RFC2, RHOA, RNASE7, RNF2, RPA1, RPS6KA3, RXRA, RYR3, S1PR1, SCARB1, SCGB1A1, SCN1A, SDHA, SECISBP2, SELENON, SELP, SEPTIN5, SERPINA1, SERPINA12, SERPINA3, SERPINE1, SFTPA1,
SFTPD, SGO1, SIRT1, SLC11A1, SLC19A1, SLC1A1, SLC22A3, SLC25A27, SLC26A3, SLC29A1, SLC2A1, SLC2A3, SLC2A4, SLC30A8, SLC45A2, SLC47A1, SLC4A1, SLC5A5, SLC6A2, SLC6A3, SLC6A4, SLC7A5, SLCO1B3, SMG1, SMN1,
SMPD1, SMU1, SOD1, SOD2, SPDYA, SPINK1, SPP1, SPRTN, SQSTM1, SRSF3, ST6GAL1, STAT3, STC1, STING1, STN1, STRADB, SUFU, SUMO1, TAS1R2, TAS2R38, TBX20, TCF7L2, TEN1, TERC, TERF2,
TERF2IP, TERT, TF, TFF1, TFF2, TFF3, TGFB1, TGFBR3, TGM2, TICAM1, TIMELESS, TIMM17B, TIMP1, TINF2, TIPIN, TIRAP, TLR2, TLR3, TLR4, TLR5, TLR7, TLR9, TMEM161A, TNF, TNFAIP3,
TNFRSF11A, TNFRSF11B, TNFRSF1A, TNFRSF6B, TNFRSF8, TNFSF10, TNFSF11, TP53, TP63, TP73, TRAP1, TRBV20-1, TRPC3, TRPM2, TXN, TXN2, UCP2, UMOD, USP15, VCAM1, VDR, VEGFA, VEGFB, VHL, VPS35,
VWA2, WFDC2, WNT1, WNT11, WNT7A, WRN, XBP1, XIAP, XPC, XRCC1, XRCC4, XRCC5, ZFP36

Gene list: protection
